# abnormal mesendoderm development

Organism: Mus musculus (genes given as human orthologs)
Source: Harmonizome dataset MPO Gene-Phenotype Associations
Set type: phenotype
Association: gene-phenotype associations from phenotyping studies of knockout mice
Measurement: association by various assays depending on phenotype

failure or abnormality in the formation of the embryonic cell layer that gives rise to both the endoderm and mesoderm (Mammalian Phenotype Ontology, MP_0009266)

Genes (11):
APC COL2A1 CRIPTO DRAP1 FOXH1 HIRA IFT172 NODAL NSD1 OTX2 SALL4

Link: http://www.informatics.jax.org/searches/Phat.cgi?id=MP:0009266
